CDX4 (caudal type homeobox 4)
Homo sapiens, ChEA3 tissue library, osteoblast

Content: genes co-expressed with the factor in samples of this tissue

Co-expressed genes (1):
XK
